entering
Homo sapiens, Harmonizome dataset GeneRIF Biological Term Annotations

Set type: biological term
Association: gene-biological term associations from literature-supported statements describing functions of genes
Measurement: association by literature curation

Genes (27):
- TRPM2 (transient receptor potential cation channel subfamily M member 2)
- HTRA2 (HtrA serine peptidase 2)
- DDIT3 (DNA damage inducible transcript 3)
- FSHR (follicle stimulating hormone receptor)
- EP300 (EP300 lysine acetyltransferase)
- STAR (steroidogenic acute regulatory protein)
- CES1 (carboxylesterase 1)
- HSPA8 (heat shock protein family A (Hsp70) member 8)
- GRIP1 (glutamate receptor interacting protein 1)
- TP53 (tumor protein p53)
- RELA (RELA proto-oncogene, NF-kB subunit)
- MIR190A (microRNA 190a)
- PTPRA (protein tyrosine phosphatase receptor type A)
- ANPEP (alanyl aminopeptidase, membrane)
- CDC25A (cell division cycle 25A)
- CCT2 (chaperonin containing TCP1 subunit 2)
- RAD18 (RAD18 E3 ubiquitin protein ligase)
- ATM (ATM serine/threonine kinase)
- RHO (rhodopsin)
- RELB (RELB proto-oncogene, NF-kB subunit)
- ERBB2 (erb-b2 receptor tyrosine kinase 2)
- PDCD5 (programmed cell death 5)
- SEC24C (SEC24 homolog C, COPII component)
- SEC23A (SEC23 homolog A, COPII component)
- ANXA1 (annexin A1)
- CHEK1 (checkpoint kinase 1)
- ABCG2 (ATP binding cassette subfamily G member 2 (JR blood group))
